multiple familial trichoepithelioma 1
Xenopus tropicalis, Alliance of Genome Resources disease annotations

A facial dermatosis that has material basis in heterozygous mutation in the CYLD gene on chromosome 16q12.

Identifier: DOID:0061187
Synonyms: Brooke-Fordyce trichoepitheliomas; EAC; epithelioma adenoides cysticum of Brooke; hereditary multiple benign cystic epithelioma; MFT1
Parent terms: is a autosomal dominant disease; is a facial dermatosis
Evidence codes: IEA electronic annotation

Associated genes (1):
- cyld (CYLD lysine 63 deubiquitinase): implicated via orthology, IEA based on CYLD (Hsa)
